Organism: Xenopus laevis
Source: Alliance of Genome Resources disease annotations
Evidence codes: IEA electronic annotation

Associated genes (4):
- vegfa.L (vascular endothelial growth factor A L homeolog): marker via orthology, IEA based on VEGFA (Hsa)
- kdr.S (kinase insert domain receptor S homeolog): marker via orthology, IEA based on KDR (Hsa)
- vegfa.S (vascular endothelial growth factor A S homeolog): marker via orthology, IEA based on VEGFA (Hsa)
- kdr.L (kinase insert domain receptor L homeolog): marker via orthology, IEA based on KDR (Hsa)

Disease: decubitus ulcer
A chronic ulcer of skin where the ulcer is an ulceration of tissue deprived of adequate blood supply by prolonged pressure.
Identifier: DOID:8717
Synonyms: Bedsore; bed sore; Bedsores; bed sores; decubitus (pressure) ulcer; decubitus ulcer any site
Parent terms: is a chronic ulcer of skin
